# signal recognition particle receptor complex (GO:0005785)

Organism: Homo sapiens
Source: miEAA, GO Annotations indirect mature

microRNAs (122):
- hsa-miR-103b
- hsa-miR-124-3p
- hsa-miR-1251-3p
- hsa-miR-128-3p
- hsa-miR-129-1-3p
- hsa-miR-129-2-3p
- hsa-miR-146a-5p
- hsa-miR-146b-5p
- hsa-miR-15a-5p
- hsa-miR-15b-5p
- hsa-miR-16-5p
- hsa-miR-18a-3p
- hsa-miR-195-5p
- hsa-miR-196a-5p
- hsa-miR-196b-5p
- hsa-miR-2115-3p
- hsa-miR-212-5p
- hsa-miR-216a-3p
- hsa-miR-25-3p
- hsa-miR-26b-5p
- hsa-miR-3064-3p
- hsa-miR-30a-5p
- hsa-miR-30b-5p
- hsa-miR-30c-1-3p
- hsa-miR-30c-5p
- hsa-miR-30d-5p
- hsa-miR-30e-5p
- hsa-miR-3129-3p
- hsa-miR-3136-3p
- hsa-miR-3136-5p
- hsa-miR-3170
- hsa-miR-3189-3p
- hsa-miR-3190-3p
- hsa-miR-3197
- hsa-miR-32-5p
- hsa-miR-330-3p
- hsa-miR-3651
- hsa-miR-3668
- hsa-miR-3681-3p
- hsa-miR-3686
- hsa-miR-3688-3p
- hsa-miR-3714
- hsa-miR-374b-3p
- hsa-miR-3910
- hsa-miR-421
- hsa-miR-423-3p
- hsa-miR-424-5p
- hsa-miR-4260
- hsa-miR-4316
- hsa-miR-4318
- hsa-miR-4422
- hsa-miR-4426
- hsa-miR-4433b-3p
- hsa-miR-4439
- hsa-miR-4475
- hsa-miR-4491
- hsa-miR-450a-2-3p
- hsa-miR-4524a-5p
- hsa-miR-4524b-5p
- hsa-miR-4642
- hsa-miR-4645-3p
- hsa-miR-4647
- hsa-miR-4652-3p
- hsa-miR-4657
- hsa-miR-4662b
- hsa-miR-4687-5p
- hsa-miR-4699-5p
- hsa-miR-4724-5p
- hsa-miR-4742-5p
- hsa-miR-4743-3p
- hsa-miR-4778-3p
- hsa-miR-484
- hsa-miR-488-3p
- hsa-miR-497-5p
- hsa-miR-498-5p
- hsa-miR-502-5p
- hsa-miR-503-5p
- hsa-miR-506-3p
- hsa-miR-5093
- hsa-miR-510-3p
- hsa-miR-513c-5p
- hsa-miR-514a-3p
- hsa-miR-514b-3p
- hsa-miR-514b-5p
- hsa-miR-548an
- hsa-miR-5572
- hsa-miR-5583-5p
- hsa-miR-5589-3p
- hsa-miR-5681a
- hsa-miR-5683
- hsa-miR-578
- hsa-miR-646
- hsa-miR-6514-5p
- hsa-miR-6515-3p
- hsa-miR-656-3p
- hsa-miR-6715b-3p
- hsa-miR-6730-5p
- hsa-miR-6737-5p
- hsa-miR-6757-3p
- hsa-miR-676-5p
- hsa-miR-6760-5p
- hsa-miR-6765-5p
- hsa-miR-6779-3p
- hsa-miR-6812-5p
- hsa-miR-6819-5p
- hsa-miR-6833-5p
- hsa-miR-6838-5p
- hsa-miR-6855-5p
- hsa-miR-6878-5p
- hsa-miR-6881-5p
- hsa-miR-6890-3p
- hsa-miR-6892-5p
- hsa-miR-7114-5p
- hsa-miR-7153-5p
- hsa-miR-7155-3p
- hsa-miR-7852-3p
- hsa-miR-8060
- hsa-miR-877-3p
- hsa-miR-891b
- hsa-miR-92a-3p
- hsa-miR-92b-3p
- hsa-miR-943
